GO term: acetyl-CoA synthetase activity
Species: Mus musculus
Database: Gene Ontology annotations
Description: Catalysis of the reaction: acetate + ATP + CoA = acetyl-CoA + AMP + diphosphate.
Identifier: GO:0003987
Synonyms: acetate-CoA ligase activity; acetyl-coenzyme A synthetase activity
Parent terms: is a CoA-ligase activity
Aspect: molecular function
Evidence codes: IBA biological aspect of ancestor; IDA direct assay; IEA electronic annotation; IMP mutant phenotype; ISO sequence orthology; ISS sequence or structural similarity

Genes annotated directly (4):
- Acss1 (acyl-CoA synthetase short-chain family member 1): enables, IDA PMID:11150295; IDA (part of ethanol catabolic process; occurs in mitochondrial matrix) PMID:11150295; IDA PMID:16790548; IEA; 3 more
- Acss2 (acyl-CoA synthetase short-chain family member 2): enables, IDA (occurs in cytosol) PMID:11150295; IDA PMID:11150295; IDA PMID:16790548; IMP PMID:28562591; 3 more
- Acss3 (acyl-CoA synthetase short-chain family member 3): enables, IEA; ISS; ISO
- Dip2a (disco interacting protein 2 homolog A): enables, IDA PMID:30672040; IEA
